GO term: positive regulation of glucocorticoid biosynthetic process
Species: Rattus norvegicus
Database: Gene Ontology annotations
Description: Any process that activates or increases the frequency, rate or extent of the chemical reactions and pathways resulting in the formation of glucocorticoids.
Identifier: GO:0031948
Synonyms: up regulation of glucocorticoid biosynthetic process; up-regulation of glucocorticoid biosynthetic process; upregulation of glucocorticoid biosynthetic process
Parent terms: is a regulation of glucocorticoid biosynthetic process; is a positive regulation of steroid hormone biosynthetic process
Regulates: positively regulates glucocorticoid biosynthetic process
Child terms with annotated genes: positive regulation of cortisol biosynthetic process (1)
Aspect: biological process
Evidence codes: ISO sequence orthology; ISS sequence or structural similarity

Genes annotated directly (3):
- Mc2r (melanocortin 2 receptor): involved in, ISO
- Nr5a2 (nuclear receptor subfamily 5, group A, member 2): involved in, ISS; ISO
- Pomc (proopiomelanocortin): involved in, ISO

Further genes annotated to more specific terms (1):
- Wnt4 (Wnt family member 4)
